Organism: Mus musculus
Source: miEAA, miRPathDB WikiPathways mature

microRNAs (1):
- mmu-miR-96-5p

microRNA set: Aflatoxin B1 metabolism
